Organism: Homo sapiens
Source: KEA3, STRING library
Content: functional partners from STRING

Associated proteins (820):
A1BG-AS1, ABCA10, ABCA6, ABCB1, ABCB11, ABCB4, ABCB5, ABCB7, ACTR1A, ADCYAP1R1, AFG3L2, AGGF1, AGO2, AHI1, AKAP7, AKAP9, AKR1C4, AKT1, ALDH18A1, ALMS1, ALYREF, ANKLE2, ANKRD40, ANKRD52, ANKS3,
ANKS6, ANO10, ANO8, AP1B1, AP2B1, AP3B1, AP3B2, AP4B1, APTX, AQP4, AR, ARFGEF2, ARHGEF28, ARL13A, ARL13B, ARL3, ARNT, ARNT2, ASAH2B, ASAP1, ASPM, ATCAY, ATN1, ATP1A2, ATP1A3,
ATP2B3, ATR, ATXN1, ATXN10, ATXN1L, ATXN2, ATXN3, ATXN7, AXIN1, AXIN2, B9D1, B9D2, BAG4, BANF1, BANF2, BBS1, BBS2, BBS4, BBS7, BCKDK, BEAN1, BHLHE40, BHLHE41, BICC1, BMAL1,
BMAL2, BMS1, BMX, BSCL2, BTAF1, BTRC, BYSL, C2CD3, CA8, CACNA1A, CACNB4, CAMKK1, CAPRIN2, CBY1, CC2D2A, CCDC92, CCNDBP1, CCNF, CCP110, CDAN1, CDC20, CDC7, CDK1, CDK10, CDK14,
CDK15, CDK16, CDK17, CDK18, CDK2, CDK4, CDK5RAP2, CDK6, CDK7, CDK8, CDON, CDR1, CENPA, CEP104, CEP128, CEP131, CEP135, CEP152, CEP162, CEP164, CEP170, CEP192, CEP250, CEP290, CEP350,
CEP41, CEP43, CEP57, CEP63, CEP70, CEP72, CEP76, CEP78, CEP83, CEP89, CEP97, CETN2, CETN3, CFAP157, CHEK1, CHEK2, CHRM4, CIBAR1, CIBAR2, CIC, CIMAP3, CKAP5, CKMT1B, CLASP1, CLK1,
CLK2, CLOCK, CLTC, CLTCL1, CNBD2, CNTLN, CNTRL, COPB1, COQ8A, CPAP, CPLANE2, CRHR1, CRIP2, CRIP3, CRK, CROCC, CRY1, CRY2, CSNK1D, CSNK1E, CSNK2A1, CSNK2A2, CSNK2A3, CSNK2B, CTNNB1,
CWC27, CYP2U1, CYP7B1, DAB2IP, DAG1, DAPK1, DAPK2, DARS2, DBF4, DBF4B, DCP2, DCTN2, DCTN3, DCTN4, DDHD2, DDX1, DDX10, DDX17, DDX18, DDX21, DDX27, DDX31, DDX3X, DDX4, DDX5,
DDX50, DDX51, DDX52, DDX54, DDX55, DDX59, DDX6, DERL1, DERL2, DHX38, DNAAF9, DNAJA1, DNAJB1, DNAJB6, DNAJC17, DPH3, DRC5, DSE, DSEL, DUSP6, DUSP7, DUSP9, DUT, DVL1, DVL2,
DVL3, DYNC1H1, DYNC1I1, DYNC1I2, DYNC1LI2, DYNC2H1, DYNC2I1, DYNC2I2, DYNC2LI1, DYNLL1, DYNLL2, DYNLT1, DYNLT2B, DYRK1A, E2F5, EDC3, EEF2, EHD1, EHD3, EIF2AK1, EIF2AK4, EIF3E, EIF3H, EIF6, ELOVL4,
ELP1, ELP2, ELP3, ERI1, ESPL1, EXOC6, F13A1, FA2H, FAM133A, FBF1, FBXL7, FBXO42, FBXW11, FER, FES, FGF14, FGF19, FKBP15, FMNL2, FMR1, FUS, FXN, GABRA1, GABRE, GABRQ,
GAK, GBA2, GLI2, GLI3, GLO1, GLUD1, GNB1, GNB2, GNB3, GNB4, GNB5, GPR149, GPR161, GRID2IP, GRM1, GSK3A, GSK3B, H3-3A, H3-3B, H3-4, H3-5, H3-7, H3C1, H3C10, H3C11,
H3C12, H3C13, H3C14, H3C15, H3C2, H3C3, H3C4, H3C6, H3C7, H3C8, H4C1, H4C11, H4C12, H4C13, H4C14, H4C15, H4C16, H4C2, H4C3, H4C4, H4C5, H4C6, H4C7, H4C8, H4C9,
HASPIN, HAUS1, HAUS2, HAUS3, HAUS4, HAUS5, HAUS6, HAUS7, HAUS8, HDAC6, HELT, HES1, HES2, HES3, HES4, HES6, HES7, HEY1, HEY2, HEYL, HFE, HIPK3, HIVEP2, HLA-A, HNF1B,
HSF5, HSP90AA1, HSPA1A, HSPA4, HSPA8, HTR6, IFT122, IFT140, IFT20, IFT25, IFT27, IFT52, IFT54, IFT74, IFT81, IFT88, IGF1, IGF1R, IGFBP5, ILKAP, INPP5E, INTU, INVS, IQCB1, ITFG1,
ITPR1, ITSN1, ITSN2, JAK2, KALRN, KAT5, KCNA1, KCNC3, KCND3, KCTD17, KCTD19, KCTD3, KIAA0586, KIF11, KIF17, KIF1A, KIF1B, KIF1C, KIF24, KIF2A, KIF2C, KIF3A, KIF5A, KIF7, KIFC1,
KLHDC1, KLHDC10, KLHDC2, KLHDC9, KLHL12, KTI12, LATS1, LATS2, LEKR1, LGI4, LIMK1, LIMK2, LIPJ, LIPM, LONRF2, LRP6, LRRC45, LRRC57, LRRK1, LSM8, LTV1, LVRN, MACO1, MAN2C1, MAP3K10,
MAP3K11, MAP3K14, MAPK15, MAPRE1, MAPRE3, MAPT, MARK4, MCRS1, MKS1, MON1A, MON1B, MRPL15, MST1R, MTOR, MTPAP, NALCN, NAXE, NCAPH, NCOA1, NCOA2, NCOA3, NDE1, NDEL1, NDUFAF1, NEDD1,
NEDD9, NEK1, NEK2, NEK8, NEK9, NEURL4, NF1, NF2, NFYA, NFYB, NIN, NINL, NKTR, NLE1, NMRK1, NOB1, NOP56, NPAS2, NPHP1, NPHP3, NPHP4, NUP153, NUP205, ODF2, OFD1,
PAFAH1B1, PAFAH2, PARD6G, PASK, PATL1, PATL2, PBK, PCM1, PCNA, PCNT, PCYT1A, PCYT1B, PCYT2, PDE6D, PDYN, PER1, PER2, PER3, PI4KB, PIK3CG, PIKFYVE, PIP4K2A, PIP4K2B, PIP4K2C, PIP5K1A,
PIP5K1B, PIP5K1C, PIP5KL1, PIWIL4, PKDCC, PKDREJ, PKN1, PKN2, PKN3, PLCH1, PLCL1, PLCL2, PLEKHG4, PLK1, PLK4, PLP1, PNO1, PNPLA6, PNPLA7, POLDIP3, POLG, POLR1A, POLR2A, POLR3A, POLR3E,
PP2D1, PPEF1, PPEF2, PPIA, PPIAL4A, PPIAL4D, PPIAL4F, PPIAL4G, PPID, PPIF, PPIG, PPIH, PPIL2, PPIL4, PPIL6, PPM1D, PPM1E, PPM1F, PPM1K, PPM1L, PPP1CA, PPP1CB, PPP1CC, PPP2CA, PPP2CB,
PPP2R1A, PPP2R2B, PPP2R5A, PPP2R5B, PPP2R5C, PPP2R5D, PPP2R5E, PPP3CA, PPP3CB, PPP3CC, PPP4C, PPP5C, PPP5D1P, PPP6C, PPP6R1, PPP6R2, PPP6R3, PQBP1, PREB, PRKACA, PRKACB, PRKACG, PRKAR1A, PRKAR1B, PRKAR2A,
PRKAR2B, PRKCE, PRKCG, PRKCH, PRKCQ, PRKX, PRRT2, PSTK, PTEN, PTGDR2, PTGER3, PTK7, PTPRE, RAB11A, RAB12, RAB3IP, RAB8A, RABEPK, RANBP2, RASA1, RASAL2, RASAL3, RASGRP1, RBM14-RBM4, RBM17,
RBM4, RBM4B, REEP1, RGP1, RGS1, RGS10, RGS11, RGS12, RGS13, RGS14, RGS16, RGS17, RGS18, RGS19, RGS2, RGS20, RGS21, RGS3, RGS4, RGS5, RGS6, RGS7, RGS8, RGS9, RGSL1,
RIOK1, RIOK2, RIPK4, RMDN2, RNASEL, RNF216, RORA, RPAP3, RPGR, RPGRIP1L, RPL11, RPS20, RPS3, RPS6KA6, RPS6KC1, RTN2, SACS, SAE1, SAR1A, SAR1B, SASS6, SCLT1, SCN1A, SDCCAG8, SEC23A,
SEC23B, SEC24A, SEC24B, SEC24C, SEC24D, SEC31A, SEC31B, SEPTIN2, SERF2, SERPINA3, SET, SETSIP, SETX, SFI1, SGK1, SGK3, SHF, SHH, SHKBP1, SLC1A3, SLC1A6, SLC22A16, SLC22A7, SLC2A10, SLC2A12,
SLC2A13, SLC2A6, SLC2A8, SLC33A1, SLC5A1, SLC6A11, SLC6A12, SLC6A13, SLC6A2, SMC3, SMG1, SOD1, SOD3, SPART, SPAST, SPATA20, SPDYA, SPEG, SPG11, SPG21, SPG7, SPTBN2, SQOR, SSNA1, SSTR3,
STARD9, STIL, STK17A, STK17B, SYNE1, SYNGAP1, SYT1, SYT12, SYT14, TAB1, TBC1D16, TBCK, TBP, TCTN1, TCTN2, TCTN3, TDP1, TDRD12, TESK1, TGFBRAP1, TGM5, TGM6, TIMELESS, TK2, TLK1,
TLK2, TMEM107, TMEM216, TMEM231, TMEM237, TMEM67, TOGARAM1, TOMM22, TP53RK, TPO, TPR, TRIO, TRMT112, TRRAP, TSPYL1, TSPYL2, TSPYL4, TSPYL5, TSPYL6, TSR1, TTBK1, TTC21B, TTPA, TUBA1A, TUBA1B,
TUBA1C, TUBA3C, TUBA3D, TUBA3E, TUBA4A, TUBA8, TUBAL3, TUBB, TUBB1, TUBB2A, TUBB2B, TUBB4A, TUBB4B, TUBB6, TUBB8, TUBB8B, TUBD1, TUBE1, TUBG1, TUBG2, TULP3, TWNK, TXK, UBAP2, UBR1,
UBR2, UBXN7, UCK2, UEVLD, USO1, USP10, USP33, USP8, VAMP1, VAMP7, VANGL1, VANGL2, VDAC3, VPS11, VPS16, VPS18, VPS26A, VPS26B, VPS39, VPS41, VRK1, VRK2, VRK3, WASHC4, WASHC5,
WDR19, WDR62, WDR64, WDTC1, XPNPEP3, YJEFN3, YME1L1, YTHDF3, YWHAE, YWHAG, YWHAQ, ZBED6, ZFYVE19, ZFYVE26, ZKSCAN1, ZNF423, ZNF592, ZNF609, ZNF672, ZWINT

Kinase: TTBK2 (tau tubulin kinase 2)
